cytosolic ribosome assembly
Pseudomonas aeruginosa PAO1, Gene Ontology annotations

The aggregation, arrangement and bonding together of the large and small ribosomal subunits into a functional cytosolic ribosome. Distinct stages of this process take place first in the nucleolus, then in the nucleus and finally in the cytosol.

Identifier: GO:0042256
Synonyms: mature ribosome assembly
Parent terms: is a ribosome assembly
Aspect: biological process
Evidence codes: IEA electronic annotation

Genes annotated directly (1):
- PA4005 (hypothetical protein): involved in, IEA
